GO term: calcium- and calmodulin-responsive adenylate cyclase activity
Species: Mus musculus
Database: Gene Ontology annotations
Description: Catalysis of the reaction: ATP = 3',5'-cyclic AMP + diphosphate, stimulated by calcium-bound calmodulin.
Identifier: GO:0008294
Synonyms: calcium- and calmodulin-responsive adenylyl cyclase activity; calcium/calmodulin-responsive adenylate cyclase activity
Parent terms: is a adenylate cyclase activity
Aspect: molecular function
Evidence codes: IDA direct assay; IEA electronic annotation; IMP mutant phenotype; ISO sequence orthology; ISS sequence or structural similarity

Genes annotated directly (5):
- Adcy3 (adenylate cyclase 3): enables, ISO
- Adcy8 (adenylate cyclase 8): enables, IMP PMID:10864938; ISS; ISO; IEA
- Adcy5 (adenylate cyclase 5): enables, ISO
- Adcy6 (adenylate cyclase 6): enables, IDA PMID:1379717; ISO
- Adcy1 (adenylate cyclase 1): enables, ISS; ISO
